Transcription factor: RFX4 (regulatory factor X4)
Species: Homo sapiens
Database: ChEA3 tissue library, retina
Content: genes co-expressed with the factor in samples of this tissue

Co-expressed genes (300):
TTC6, FHAD1, ADRB3, SERTAD4BP, SHE, PACRGL, CTC-250P20.1, CD3G, RPS4XP5, LMNTD1, GFI1B, KIAA2012, RP11-47I22.4, CYP4F8, TSPAN19, NANOG, TAMM41, ANXA13, FAM180B, RP11-386I23.1, OTOA, TPRXL, RP11-167N24.3, SULT1C5P, PLA2G2D,
RP11-678L1.1, RP11-402K9.1, RP11-44D5.1, RP5-1198O20.5, LPAL2, RPL7L1P10, USHBP1, TRPM8, LRRC74B, STK31, RP11-9J18.1, RP11-44F14.1, ERVFRD-3, CTD-2521M24.4, FCRL3, PGBD4, MEIG1, SPP2, SULT2A1, SRARP, EPPIN, SIGLECL1, TAT, FAM216B, MALRD1,
FAM181B, GBP5, PATE2, FLG2, AP005901.1, EPS15P1, AP002962.1, RP11-639F1.3, TCEANC2, TNIP3, CYP4F11, MOBP, CD84, OPRM1, BCORP1, LETM2, CFAP299, TTC34, SPATA2P1, SLC19A4P, MTND5P3, CFAP251, ZNF774, CA5A, PRDM7,
MTCYBP16, FMO5, ADGRF2P, RHD, DPPA4, MCM9, HMGB1P17, AC007040.11, KCNJ5, ZDHHC15, ATAD3C, KIR3DX1, CCN6, COL28A1, TRGV8, MARCKSL1P2, RP11-749H20.3, ZNF200, HTN3, ARHGAP15, AC004980.9, VWA7, BMS1P8, ANKUB1, APELA,
CATSPERB, RP11-15J10.8, TRPM6, TMCO5B, DIPK2B, SLC18A1, XCR1, C2orf92, SKINT1L, AC079248.1, LDHAL6CP, NOS1, TLR10, SCML4, MORN3, EFCAB5, PCDHA4, SPINK9, PRSS1, MTCO2P31, KEL, CNR2, OFCC1, CTC-281F24.3, MTND4P22,
FLJ42102, GLYATL1P4, ABO, KIR2DL3, TPTE2P2, IDO2, RP4-569D19.5, NOX5, EFCAB12, MTND1P15, HTRA4, AC008072.1, RP5-1000K24.2, DNAH6, TAC4, ABCA9, LRRC37A5P, EFCAB3, ARPP21, SPTA1, FCRL2, ZNF19, RBMY2FP, EGR3, OR51G1,
CYP4A11, TCAF2, ALG14, SLCO4C1, AL356289.1, TNFRSF9, SPATA6L, SPN, AL138479.3, LAX1, WFDC12, MGAM, HYKK, GLIPR1L2, ARL11, OR51K1P, BMS1P17, PDE3B, HTN1, MIA2, APOB, PATE4, ZBTB16, GK5, TMEM45A,
C8orf34, PRND, AC027612.3, ATP10B, FUT1, IQCF3, CPN2, FFAR4, BNIP5, RP11-15G8.1, KLHL6, LHFPL5, RP11-286N22.8, TEX35, C4orf17, PLG, CFAP107, CHP2, MTND5P35, FADS6, RDH16, BTNL9, ADGRF1, MTCYBP7, TBC1D8B,
RP11-29O13.1, ADCY10, ADGRF5P1, RP11-307A17.2, WHAMMP2, OR7E94P, AC010980.2, NXNL2, LYPLA2P3, PTGIR, MTND6P14, OR52E4, ZNF556, DNAH11, ABCB4, RCSD1, LILRB4, CYP2C9, KPNA5, CLEC2D, PDE1B, FBXO24, LRRC77P, AC156455.2, RHOH,
HMGB4, CYP46A1, ZKSCAN3, MZB1, LRRD1, WDR93, RP11-128B16.5, MAB21L4, GOLGA6L7, ASB4, SLC7A7, FAM241A, SLC27A5, CCDC81, C1QTNF9, CYP2B7P, SLC22A9, MECOM, SLC25A45, KCNV1, RP11-229P13.2, OLR1, CYP4F3, POTEC, SHISAL2A,
MTND1P10, ZC3H12D, ENPP7P8, MIPOL1, NME7, C9orf152, SUCLG2P4, LINC00680, C12orf60, ACOXL, MTCO1P51, RP11-646I6.3, ACSM5P1, CRYBB2P1, GPRASP3P1, CHIAP2, SLC2A5, DELEC1, SEL1L2, CCDC30, NECTIN4-AS1, CTD-2206N4.4, SEPTIN7P2, MOSPD2, FRK,
C2orf81, TPM3P9, ASTN2, ZNF480, MUC17, HLA-DQB2, ZBTB8B, MS4A2, AP006285.1, AP006285.2, MAGEA10, RP11-455G16.1, SLC35E3, CTSE, AKNAD1, CH17-164J11.1, ZG16, SSX3, RP5-1063M23.3, COX18, MTCO1P11, ANKLE1, MMRN2, MTND5P16, NAALADL2
